PMC4534116-13058 2015 616 MOESM7 ESM.xlsx-C MCF7 Tumor - MDA231 tumor-UP IN COMMON
Homo sapiens, Enrichr library Rummagene signatures

Study: PMC4534116
Set type: gene sets mined from supplementary tables of open-access papers
Resource: https://rummagene.com/

Labelled up (280):
AADAC, ABTB1, ACAD11, ACSM3, ADM, AMT, ANG, ANGPTL4, ANKRD37, APBA1, ARHGAP22, ARHGAP30, ATG16L2, AVIL, B3GALT4, BBC3, BBS9, BDH2, BMERB1, BORCS6, BRME1, BTG1, CA9, CCDC106, CCDC28A,
CCDC71L, CCNG2, CDKN1C, CELF6, CFAP251, CHN2, CIART, CITED4, COL6A3, CPS1, CRACR2B, CREBRF, CRELD1, CRYAB, CRYGS, CSRP2, CTHRC1, CTSK, CXCR4, DBP, DEF6, DEPP1, DEPTOR, DGKA, DGLUCY,
DIXDC1, DNAAF11, DSC2, DSCAM, DYNLT2, DYRK1B, EDN1, EGR1, ENO3, EPHA4, EPHA7, FABP6, FAM13A, FAM227B, FAM24A, FAM24B, FAM47E, FAM47E-STBD1, FBXO43, FDXR, FKBP10, FKBP7, FMO5, FN3K, FOS,
FOXO4, FOXP1, FRMD4A, FZD8, GABARAP, GABARAPL1, GABARAPL3, GALM, GDPD1, GDPD3, GHDC, GJA1, GLCCI1, GPNMB, GPR173, GRB7, GSAP, GSTO2, H1-4, H2AC25, H2BC13, H2BC5, H3-3A, H3-5, H4C1,
H4C11, H4C12, H4C13, H4C14, H4C15, H4C16, H4C2, H4C3, H4C4, H4C5, H4C6, H4C8, H4C9, HBP1, HDAC5, HEXIM2, HEY1, HMCN1, HNMT, HOXB6, HSD17B8, HSF2BP, HSF4, HYAL3, IER2,
IFI27, IFI27L1, IFI27L2, IFT172, IFTAP, IGFBP3, IL11RA, IMPA2, ING4, INPP5K, ISG20, ISYNA1, ITGB8, KAZALD1, KCNJ15, KLC4, KLF2, KLF7, KLHDC1, KLHDC2, KLHL24, KRT14, KRT15, KRT17, L3MBTL3,
LFNG, LIMD2, LOXL1, LRRC28, LTBP2, LTBP4, LURAP1L, LY6D, MBOAT1, MEIS1, MEX3C, MFAP2, MICAL2, MIMS2, MKS1, MMP11, MT1X, MT2A, MTSS1, MTURN, N4BP2L1, NCALD, NDRG1, NDUFB7, NFATC4,
NOTCH4, NR2F1, NRP2, OCEL1, OPRL1, OTUD1, OXLD1, PAIP2B, PARP3, PCDHB15, PCDHGA9, PCMTD1, PCSK4, PDE1C, PDK4, PER1, PGF, PGM2L1, PHETA2, PHLDB3, PIK3IP1, PKIG, PLD1, PLEKHB1, PLXNA2,
PLXNC1, PNRC1, POLI, PPFIA2, PPP1R3G, PRB1, PRB2, PRB3, PRB4, PRH1, PRH2, PRR29, PSPN, PTGS2, PTPRN2, PXYLP1, RAC3, RBKS, REM2, REX1BD, RGCC, RGS2, RNASE4, RNF122, RNF144B,
RPL18A, RPL27, RTN2, S100A13, SACK1A, SAMD13, SERPINB5, SGK1, SH2B2, SIGLEC15, SIK1, SLC12A6, SLC27A1, SLITRK5, SOBP, SOX2, SOX4, SPARC, SPHK1, SPOCK1, ST6GAL1, STEAP1, STEAP1B, SYT17, TBX6,
TCF7L1, TCIM, TCP11L2, TMEM107, TMEM42, TMEM44, TMEM45A, TMEM91, TNFRSF19, TP53INP1, TRAPPC5, TSC22D3, TSPAN1, TSPAN6, TTLL1, UCN, VSIG2, WDR45, YPEL1, YPEL2, YPEL3, ZFP36L1, ZG16B, ZMAT1, ZNF358,
ZNF503, ZNF516, ZNF688, ZSCAN18, ZSCAN30
